microRNA set: SPNS1
Species: Homo sapiens
Database: miEAA, NPInter mature

microRNAs (2):
- hsa-miR-1227-3p
- hsa-miR-503-3p
